Relations of Homo sapiens ARHGAP45 in curated interaction databases, through Pathway Commons

ARHGAP45 interacts with ATG16L1 (BioGRID) [PMID 30196744]; AURKA (BioGRID) [PMID 32989298]; BICD2 (IntAct/BioGRID) [PMID 32296183]; BRD4 (BioGRID) [PMID 30554943]; CBL (BioGRID) [PMID 36470425]; CDC42 (IntAct) [PMID 24086303]; GMIP (IntAct/BioGRID) [PMID 32296183]; GOLGA2 (IntAct/BioGRID) [PMID 32296183]; HNRNPCL1 (BioGRID) [PMID 35831314]; HNRNPH1 (BioGRID) [PMID 26760575]; HSF2BP (IntAct/BioGRID) [PMID 32296183]; MAPK1 (IntAct/BioGRID) [PMID 31980649]; MDM2 (BioGRID) [PMID 24147044]; NR3C1 (BioGRID) [PMID 31182584]; PALS1 (IntAct) [PMID 28514442]; PATJ (IntAct) [PMID 28514442]; PDE4DIP (IntAct) [PMID 32296183]; PIBF1 (BioGRID) [PMID 32296183]; PPP1R13B (IntAct/BioGRID) [PMID 32296183]; RAC1 (IntAct) [PMID 24086303]; RHOA (IntAct) [PMID 24086303]; RIGI (BioGRID) [PMID 32513696]; RINT1 (IntAct/BioGRID) [PMID 32296183]; SLC25A31 (IntAct) [PMID 32203420]; TRIM50 (IntAct/BioGRID) [PMID 32296183].
ARHGAP45 interacts with YAP1 (BioGRID) [PMID 26933062]; YWHAE (BioGRID) [PMID 19608861]; ZUP1 (IntAct/BioGRID) [PMID 32296183].